Organism: Canis lupus familiaris
Source: Gene Ontology annotations
Aspect: biological process
Evidence codes: IBA biological aspect of ancestor; IEA electronic annotation

Genes annotated directly (1):
- SLC17A1 (solute carrier family 17 member 1): involved in, IBA; IEA

Genes annotated directly: involved in, IEA (6):
SLC29A3, SLC29A2, SLC2A9, SLC22A13, SLC17A3, SLC17A4

GO term: urate transport
The directed movement of urate into, out of or within a cell, or between cells, by means of some agent such as a transporter or pore.
Identifier: GO:0015747
Synonyms: urate transmembrane transport; uric acid transport
Parent terms: is a nitrogen compound transport
